Organism: Mus musculus
Source: TFLink, small-scale evidence

Targets (13):
- Cd1d1 (CD1d1 antigen): inferred by curator [TRRUST]; PMID 29087512, 16002702
- Csf1r (colony stimulating factor 1 receptor): inferred by curator [TRRUST]; PMID 29087512, 9506963
- Dntt (deoxynucleotidyltransferase, terminal): inferred by curator [TRRUST]; PMID 29087512, 8887642
- Epha7 (Eph receptor A7): inferred by curator [TRRUST]; PMID 29087512, 9010230
- Fcer1a (Fc receptor, IgE, high affinity I, alpha polypeptide): inferred by curator [TRRUST]; PMID 18629488, 29087512
- Fcer1g (Fc receptor, IgE, high affinity I, gamma polypeptide): inferred by curator [TRRUST]; PMID 18629488, 29087512
- Fli1 (Fli1 proto-oncogene, ETS transcription factor): inferred by curator [TRRUST]; PMID 19829305, 29087512
- Flii (flightless I actin binding protein): inferred by curator [TRRUST]; PMID 19829305, 29087512
- Il3 (interleukin 3): inferred by curator [TRRUST]; PMID 8662845, 29087512
- Lyl1 (lymphoblastomic leukemia 1): inferred by curator [TRRUST]; PMID 29087512, 17053063
- Rhox5 (reproductive homeobox 5): inferred by curator [TRRUST]; PMID 19285002, 29087512
- Tal1 (T cell acute lymphocytic leukemia 1): inferred by curator [TRRUST]; PMID 9786909, 29087512
- Tollip (toll interacting protein): inferred by curator [TRRUST]; PMID 21867680, 29087512

Transcription factor: Efna2 (ephrin A2)
